Organism: Homo sapiens
Source: Harmonizome dataset TargetScan Predicted Conserved microRNA Targets
Set type: microRNA
Association: target gene-microRNA associations predicted using conserved miRNA seed sequences
Measurement: association by computational motif search

Genes (183):
KMT5A, L3MBTL1, SMAD9, CCDC85C, CDH11, WDR45B, MAPK1IP1L, BCAR3, SLC30A8, LOXL4, PLD5, FGFR2, SYNPO2, MED13L, ODC1, UBE2G2, GDE1, TGFBI, OSBPL10, PCBP2, NEK9, PRKAR2B, HIPK2, HSF5, TAOK3,
ZC3H7B, FUT9, HECTD1, REPS2, MBD5, AJAP1, MYO18A, NRXN3, YTHDF3, SATB2, ATP2B1, FAM91A1, UNK, MLANA, RBM12, RAB27B, MMS22L, RAB3B, BNIP2, MRO, DENND5A, CSMD3, CCDC178, FANCA, GALNT7,
USP34, CDK14, RAD23B, NLN, FLRT2, SLC26A2, AFF3, BRWD3, FBXO32, PUM1, CD28, ZFP91, SLC16A2, NEO1, ZNF618, CTTNBP2NL, SYNCRIP, SOX17, ELAPOR1, ZFHX3, SFMBT1, NSD2, ZBTB34, CLTB, NLK,
HIVEP1, PPP1R3C, KANK2, FRMD4A, RAP1GAP, SOX6, DTD2, REEP3, NDN, IMPDH1, CARM1, ADCY9, PRRX1, HOXC13, SPEN, HAND1, ULK1, FBLIM1, NABP1, GABPA, ANTXR1, SPTLC2, EIF4H, GRIA2, LEMD2,
PLEKHG7, NADK, ATXN1, SENP5, PAIP2, AFF4, ETF1, RALGPS1, PDSS2, NRBF2, PRDM6, ZCCHC3, NRARP, SRGAP1, ATP2B2, PPP1R16B, YWHAQ, CNPY1, PGBD5, CSTF2T, WDFY2, QSER1, ENC1, CPEB2, WAC,
PHLDA3, PPP1CC, BCL2, LAMP1, PHF21B, SHROOM2, CALM1, TPM4, OPHN1, FAM168B, STAG3L4, SKP1, QTMAN, SEC62, AFDN, VMA21, ACSL4, PLA2G4F, SPRED1, MAT2A, GPR88, NR2F2, LPP, RGS5, CCNJ,
WDR5B, TEF, HELZ, SBNO1, SLC12A2, ZNF507, AKT3, RLIM, MAF, CREBBP, PLAGL2, SLC2A3, RBMS1, CHIC1, EPM2AIP1, SSPN, SSR1, PAG1, CPEB4, ANKRD40, TENT4B, LUZP1, RNF169, ENAH, MID1IP1,
VPS53, SPRY3, INO80D, SOCS4, CREBRF, TMOD2, PTPRT, PURB

Gene set: hsa-miR-595
microRNA 595. microRNAs (miRNAs) are short (20-24 nt) non-coding RNAs that are involved in post-transcriptional regulation of gene expression in multicellular organisms by affecting both the stability and translation of mRNAs. miRNAs are transcribed by RNA polymerase II as part of capped and polyadenylated primary transcripts (pri-miRNAs) that can be either protein-coding or non-coding. The primary transcript is cleaved by the Drosha ribonuclease III enzyme to produce an approximately 70-nt stem-loop precursor miRNA (pre-miRNA), which is further cleaved by the cytoplasmic Dicer ribonuclease to generate the mature miRNA and antisense miRNA star (miRNA*) products. The mature miRNA is incorporated into a RNA-induced silencing complex (RISC), which recognizes target mRNAs through imperfect base pairing with the miRNA and most commonly results in translational inhibition or destabilization of the target mRNA. The RefSeq represents the predicted microRNA stem-loop. [provided by RefSeq, Sep 2009] (NCBI Entrez Gene Database, 693180)
Link: http://www.targetscan.org/cgi-bin/targetscan/vert_70/targetscan.cgi?mirg=hsa-miR-595
